MKS complex
Canis lupus familiaris, Gene Ontology annotations

A protein complex that is located at the ciliary transition zone and consists of several proteins some of which are membrane bound. Acts as an organiser of transition zone inner structure, specifically the Y-shaped links, in conjunction with the NPHP complex. The MKS complex also acts as part of the selective barrier that prevents diffusion of proteins between the ciliary cytoplasm and cellular cytoplasm as well as between the ciliary membrane and plasma membrane.

Identifier: GO:0036038
Synonyms: MKS module
Parent terms: is a protein-containing complex; part of ciliary transition zone
Aspect: cellular component
Evidence codes: IBA biological aspect of ancestor; IEA electronic annotation

Genes annotated directly (3):
- MKS1 (MKS transition zone complex subunit 1): part of, IBA; IEA
- TCTN1 (tectonic family member 1): part of, IBA; IEA
- TMEM107 (transmembrane protein 107): part of, IBA; IEA

Genes annotated directly: part of, IEA (7):
- B9D1 (B9 domain containing 1)
- CC2D2A (coiled-coil and C2 domain containing 2A)
- KCTD10 (potassium channel tetramerization domain containing 10)
- TMEM17 (transmembrane protein 17)
- TMEM216 (transmembrane protein 216)
- TMEM231 (transmembrane protein 231)
- TMEM67 (transmembrane protein 67)
